GO term: late endosome
Species: Candida dubliniensis CD36
Database: Gene Ontology annotations
Description: A prelysosomal endocytic organelle differentiated from early endosomes by lower lumenal pH and different protein composition. Late endosomes are more spherical than early endosomes and are mostly juxtanuclear, being concentrated near the microtubule organizing center.
Identifier: GO:0005770
Synonyms: prevacuolar compartment
Parent terms: is a endosome
Child terms with annotated genes: multivesicular body (2); late endosome membrane (1)
Aspect: cellular component
Evidence codes: IEA electronic annotation

Genes annotated directly (1):
- PEP1 (type I sorting receptor): located in, IEA

Further genes annotated to more specific terms (3):
- APE2 (metallo-aminopeptidase)
- CD36_15810 (uncharacterized protein)
- LKH1 (bifunctional aminopeptidase/epoxide hydrolase)
